Organism: Mus musculus
Source: DIANA-TarBase v9

Targets supported by HITS-CLIP (4):
Mfsd6 Peli1 Adamtsl3 E130308A19Rik

microRNA: mmu-miR-6996-5p
